MP_ABSENT_HYPOGLOSSAL_NERVE
Mus musculus, MSigDB 2026.2.Mm, Mammalian Phenotype Ontology

absence of the motor nerve which innervates all the intrinsic and all but one of the extrinsic muscles of the tongue

Exact source: MP:0013835

Members (19):
- 4933434E20Rik
- Actn4 (actinin alpha 4)
- Atg16l1 (autophagy related 16 like 1)
- Capza2 (capping actin protein of muscle Z-line subunit alpha 2)
- Cbx6 (chromobox 6)
- Chtop (chromatin target of PRMT1)
- Cmip (c-Maf inducing protein)
- D930028M14Rik (RIKEN cDNA D930028M14 gene)
- Dbn1 (drebrin 1)
- H13 (histocompatibility 13)
- Hmgxb3 (HMG box domain containing 3)
- Kifbp (kinesin family binding protein)
- Nsun2 (NOL1/NOP2/Sun domain family member 2)
- Prrc2b (proline-rich coiled-coil 2B)
- Psph (phosphoserine phosphatase)
- Rpgrip1l (Rpgrip1-like)
- Sh3pxd2a (SH3 and PX domains 2A)
- Tecr (trans-2,3-enoyl-CoA reductase)
- Unk (unkempt family zinc finger)
